# PITOLISANT

Organism: Homo sapiens
Source: DGIdb

Targets (5):
- CYP2D6 (cytochrome P450 family 2 subfamily D member 6 (gene/pseudogene)): FDA, PharmGKB
- HRH1 (histamine receptor H1): inhibitor; GuideToPharmacology
- HRH2 (histamine receptor H2): inhibitor; GuideToPharmacology
- HRH3 (histamine receptor H3): inhibitor, inverse agonist; ChEMBL, GuideToPharmacology, PharmGKB
- HRH4 (histamine receptor H4): inhibitor; GuideToPharmacology
